Organism: Mus musculus
Source: MSigDB 2026.2.Mm, GO biological process

Members (7):
Fgf9 Fubp1 Grin1 Lrp1 Ntm Ptprz1 Tiam1

Gene set: GOBP_POSITIVE_REGULATION_OF_SCHWANN_CELL_MIGRATION
positive regulation of Schwann cell migration
Exact source: GO:1900149
